Organism: Homo sapiens
Source: Enrichr library GeDiPNet 2023
Set type: genes associated with a disease
Resource: http://gedipnet.bicnirrh.res.in/

Genes (244):
CTH, C12orf57, ERCC5, EVC, HADHA, LAMB2, EIF4A3, UFD1, HADHB, SEC24C, ARHGAP31, AP4E1, CDK13, TGFBR1, TGDS, NOTCH2, OTUD6B, TBC1D24, NELFA, MED13L, COG8, ALG3, CRLF1, NEK8, ADGRG6,
PEX2, KY, GDAP1, KDM5C, MTMR2, GDF5, NSD1, IHH, ZSWIM6, CTDP1, PTRH2, GTPBP2, FLNB, GLE1, FOXG1, B9D1, GPX4, HSPB1, ATP6V0A2, COL3A1, ACTA1, DES, AMER1, LIFR, ANK1,
GP1BB, NALCN, TCTN2, CTBP1, FGFRL1, AP4S1, COL2A1, CEP55, NEK9, GNPTAB, IFIH1, SNCA, RYR1, ARVCF, ALG12, MTHFR, COL6A3, CHRM3, TPM2, LIMS2, MUSK, PRUNE1, LGI4, MYMK, GUSB,
AP4M1, CHST14, LETM1, USP8, ZNF148, GLI3, EXOC6B, PLEKHG5, TBX15, EED, RUSC2, ERGIC1, GSC, NECTIN1, MYH8, GPC4, TPM3, IRF6, MFSD2A, IGHMBP2, TH, SETBP1, RAB23, FBN1, COL6A2,
KYNU, GCH1, ALDH18A1, CCDC47, ATP6V1E1, BRPF1, VANGL1, TRPV4, FBXO7, EBP, DCHS1, RAB11B, WNT7A, B3GAT3, COL25A1, MYL2, FLNA, DPYS, SLC6A9, HIRA, SCARF2, BMPER, MYH3, HRAS, COLQ,
PI4KA, RAB3GAP2, TBC1D23, SYNE1, BICD2, TRIM2, COMT, FKBP10, PLOD3, WHCR, GAN, ARSI, KAT6B, CRIPT, SMS, PEX1, ORC1, INPP5E, COL5A1, PLOD1, NSD2, LMX1B, SPEG, RREB1, SOX9,
FGD4, MTRFR, SF3B4, FAT4, BLTP1, HBA2, WDR73, TRPS1, TNNT3, SLC35A2, HSD17B4, SNX14, SATB2, REV3L, PITX1, CHMP1A, TNNI2, SELENON, ARID1A, SAMD9, L1CAM, TTN, JPH1, CHRNG, CHN1,
ATRX, EIF2S3, TBX4, MCTP2, PLXND1, TGFBR2, RBM10, MEGF10, GPC3, SLC25A19, HBA1, MAP3K7, DONSON, EVC2, JMJD1C, CC2D2A, CHST3, HACD1, DARS2, ITGA8, SMOC1, POMT1, CANT1, FARS2, ZC4H2,
ATAD1, ITGA7, CPLX1, EZH2, OFD1, FUZ, BMPR1B, TBX1, SCYL1, TRAIP, DST, ZFYVE27, MAP3K20, H1-4, STAC3, SBF2, BIN1, RFLNA, SHROOM4, SLC26A2, COG4, B3GALT6, MSX1, ATP6V1A, PEX26,
SH3PXD2B, RECQL4, MEGF8, TP63, COL6A1, MAFB, NDE1, CCBE1, DSE, ALG8, HSPG2, PIEZO2, ORC6, MYBPC1, PEX5, COG1, DHCR7, PLOD2, SUZ12

Gene set: Congenital Clubfoot
